Organism: Rattus norvegicus
Source: Gene Ontology annotations
Aspect: biological process
Evidence codes: ISO sequence orthology

Genes annotated directly (1):
- Slamf8 (SLAM family member 8): acts upstream of or within, ISO

GO term: negative regulation of dendritic cell chemotaxis
Any process that stops, prevents or reduces the frequency, rate or extent of dendritic cell chemotaxis.
Identifier: GO:2000509
Parent terms: is a negative regulation of leukocyte chemotaxis; is a negative regulation of mononuclear cell migration; is a regulation of dendritic cell chemotaxis
Regulates: negatively regulates dendritic cell chemotaxis
